# WAY-301630

Organism: Homo sapiens
Source: Probes & Drugs

Targets (7):
- HPGD (15-hydroxyprostaglandin dehydrogenase): biochemical pActivity 4.65
- HTT (huntingtin): biochemical pActivity 4.5
- LMNA (lamin A/C): biochemical pActivity 7.75
- MAPT (microtubule associated protein tau): biochemical pActivity 4.5
- PKM (pyruvate kinase M1/2): biochemical pActivity 4.4
- RORC (RAR related orphan receptor C): biochemical pActivity 6.1
- SKA: biochemical pActivity 5.29
